detection of visible light
Mus musculus, miEAA, miRPathDB GO Biological process mature

microRNAs (9):
- mmu-miR-466f-5p
- mmu-miR-130a-3p
- mmu-miR-7650-3p
- mmu-miR-1191b-3p
- mmu-miR-301a-3p
- mmu-miR-130b-3p
- mmu-miR-1224-5p
- mmu-miR-34b-3p
- mmu-miR-3079-5p
